Organism: Homo sapiens
Source: Harmonizome dataset PFOCR Pathway Figure Associations 2024
Set type: pathway
Association: protein-pathway associations extracted from figures in published literature
Measurement: association by literature curation

Genes (19):
ATG10, BAX, BTG2, COL4A1, DDB2, EPHA2, FOXO3, GADD45A, GLS2, GPX1, IGF2BP1, MGMT, PML, SESN1, SESN2, SOCS1, TIGAR, TPP1, TSC2

Gene list: PMC10993167__F5
Molecular mechanism of action of the FTO inhibitor 18097 (Pathway Figure Optical Character Recognition, )
Study: PMC10993167
Link: https://pfocr.wikipathways.org/figures/PMC10993167__F5.html
